microRNA set: Anus Neoplasm
Species: Homo sapiens
Database: miEAA, HMDD precursor

microRNAs (1):
- hsa-mir-15b
